# Varenicline

Organism: Homo sapiens
Source: DSigDB
Evidence: text mining of abstracts

Genes named with it (5):
- ARCN1 (archain 1 coat protein complex I subunit delta): PMID 22006411, 23741943, 20864613, 24638760, 20050814
- BID (BH3 interacting domain death agonist): PMID 21925806, 21635992, 24393456, 24811751, 24033702
- MAOB (monoamine oxidase B): PMID 24513971, 24513971, 23358230, 21607018, 21056607, 24402784
- NHS (NHS actin remodeling regulator): PMID 22372520, 21709164, 20646297, 22226240, 24831822
- PLXNA3 (plexin A3): PMID 20923852, 21763340, 21778151, 21239887, 24638760
